GO term: 1,4-beta-D-xylan synthase activity
Species: Arabidopsis thaliana
Database: Gene Ontology annotations
Description: Catalysis of the reaction: UDP-D-xylose + [(1->4)-beta-D-xylan](n) = UDP + [(1->4)-beta-D-xylan](n+1).
Identifier: GO:0047517
Parent terms: is a UDP-glycosyltransferase activity; is a pentosyltransferase activity
Aspect: molecular function
Evidence codes: EXP inferred from experiment; IBA biological aspect of ancestor; IDA direct assay; IEA electronic annotation; IMP mutant phenotype

Genes annotated directly (5):
- IRX9 (Nucleotide-diphospho-sugar transferases superfamily protein): enables, EXP PMID:22080591; IEA
- IRX14 (Nucleotide-diphospho-sugar transferases superfamily protein): enables, EXP PMID:22080591; IMP PMID:26482889; IEA
- GUT1 (Exostosin family protein): enables, IDA PMID:25141999; IBA
- AT3G10320 (Glycosyltransferase family 61 protein): enables, IMP PMID:26482889
- GUT2 (Exostosin family protein): enables, IDA PMID:25139408
